PDPK1 (3-phosphoinositide dependent protein kinase 1)
Homo sapiens, KEA3, ARCHS4.coexp library

Content: genes co-expressed with the kinase across public RNA-seq samples

Co-expressed genes (300):
ARHGEF2, CMTR1, FBXL19, MKNK2, NGEF, MTSS2, POLR2A, DAB2IP, OR2C3, DGKZ, APP, WDR81, ARHGAP35, AKT1, TRIP12, PKD1P1, FAM120A, SH3GLB2, MED13L, ZBTB45P1, GPR107, TEF, CEP170B, ARF3, RPTOR,
NDST1, SBF1, AP3D1, U2AF2, ZNF710, MGRN1, BTBD2, WDTC1, UBTF, SRCAP, CPSF7, SLC25A23, PIP5K1C, PPP6R2, ADAR, ZBTB7B, ZER1, CLSTN3, PREX1, ANKRD52, TOM1L2, IGF2R, ATXN7L3, HNRNPUL1, PLXNB2,
ADD1, PBX2, GSK3A, BCL2L2, MAZ, CLSTN1, PCBP2, HDLBP, PRR12, RAB5B, SYMPK, SREBF2, FBXO41, KDM5C, PPP1R9B, TAOK2, MAPK8IP3, ZBTB4, PHRF1, ZNF865, KCTD2, RHOBTB2, TATDN2, PTPA, KDM4B,
GAS7, SKI, DLG4, CLCN7, PTPN23, DUSP8, TPCN1, TLN1, TYK2, ZDHHC5, BAHD1, JADE2, TBC1D14, ZC3H7B, DGCR2, SP1, RAB11FIP3, BCR, INTS1, MAPKAPK2, TET3, MLLT6, USF2, ZNF664, SMG5,
CALM3, GBF1, GAK, PRRC2B, LASP1, ZNF646, CRAMP1, NCOR2, YWHAG, PLEKHM2, RXRA, NEURL4, PHF2, RAI1, REXO1, ATXN2L, GRK2, EIF4G1, EXOC7, GTF3C1, HUWE1, CLUH, ZSWIM8, PNPLA6, PPP6R1,
FAM168B, STAT6, BAZ2A, FBXO31, PINK1, ZMIZ2, PKD1, WASH5P, WNK1, SNRNP70, GCN1, KCNC3, NFE2L1, CDC42BPB, SPTBN2, INPPL1, USP19, MROH1, TBC1D2B, PPP3R1, EHBP1L1, EEF2, ULK1, MLEC, TMEM131,
MEF2D, LSM14B, GLYR1, HNRNPUL2, CMTM4, ABCA2, MOGS, GIT1, TCF20, UBN1, ATP1A1, SMCR8, PICALM, CLTC, BLTP2, NCS1, CABIN1, CAPN15, DNAJC5, PACS1, CSNK1D, MINK1, PIEZO1, GNB1, NOP9,
SEC16A, MLLT1, GRINA, TGOLN2, DVL3, RAD23B, SIRPA, MPRIP, DNAJB2, TPPP, PPP2R2C, FAM53B, SUN2, NACC2, ANAPC2, CHD3, SETD1B, MYH9, DYNLL2, ARHGEF40, CCAR2, LDB1, TNPO2, CADM3, FAM91A1,
KMT2B, MFN2, PLCG1, AGPAT3, BRD2, ATXN1L, NUMA1, POM121, HNRNPUL2-BSCL2, GANAB, OGDH, CAMTA2, UPF1, SCAF1, ZNF316, TNRC18, REPIN1, ARHGEF18, GNA11, UBR4, KLF13, CHMP4B, BAG6, LMTK2, ITPK1,
SYNGAP1, TNK2, ERGIC1, PIP4K2B, ARAP1, GDI1, DDX42, ZNF512B, IDS, EP300, PTK2B, ABR, PCNX3, DYNC1H1, KHNYN, IQSEC2, HIRA, PDPK2P, SLC45A4, ARHGEF11, ACAP3, KMT2D, WDR82, NACC1, PI4KA,
CBX7, SUPT6H, ATN1, DNM2, PRKACA, FBRS, RAPGEF1, AGAP1, SPTAN1, EEIG1, ARFGAP1, PPP1R12C, MYO9B, IQSEC1, ADIPOR2, CREBBP, DDX17, NCDN, LENG8, APH1A, TBC1D9B, SRRM2, TRRAP, MGAT5, SH3BP5L,
ACIN1, PDXDC1, TAOK1, NOMO2, MARK2, FAM168A, BCL9L, MADD, KLC2, SF1, TMEM259, TLE5, HECTD4, ISY1-RAB43, LRP10, PRRC2A, SEPTIN9, DENND4B, ATP9A, CAMKK2, RAB35, FURIN, PITPNM1, SGSM2, ATP2A2
